Organism: Homo sapiens
Source: HGNC gene groups

Members (18):
- NCOA3 (nuclear receptor coactivator 3)
- ATAT1 (alpha tubulin acetyltransferase 1)
- EP300
- CREBBP
- CLOCK (clock circadian regulator)
- NCOA2 (nuclear receptor coactivator 2)
- KAT14
- ESCO1 (establishment of sister chromatid cohesion N-acetyltransferase 1)
- HAT1 (histone acetyltransferase 1)
- MCM3AP (minichromosome maintenance complex component 3 associated protein)
- GTF3C4 (general transcription factor IIIC subunit 4)
- ESCO2 (establishment of sister chromatid cohesion N-acetyltransferase 2)
- NAA60 (N-alpha-acetyltransferase 60, NatF catalytic subunit)
- KAT2B
- TAF1 (TATA-box binding protein associated factor 1)
- KAT2A
- NCOA1 (nuclear receptor coactivator 1)
- ELP3 (elongator acetyltransferase complex subunit 3)

Further genes annotated to more specific terms (5):
- KAT5
- KAT6A
- KAT6B
- KAT7
- KAT8

Gene group: Lysine acetyltransferases (KAT)
References: PMID:18022353.
Identifier: HGNC group 486
Parent terms: subgroup of Chromatin modifying enzymes
Child terms with annotated genes: MYST type domain containing lysine acetyltransferases (KAT) (5)
